Organism: Homo sapiens
Source: ChEA3 tissue library, urinary
Content: genes co-expressed with the factor in samples of this tissue

Co-expressed genes (300):
ARHGAP24, ATP1B1, PPARGC1A, PTGER3, TFCP2L1, PKP4, KCNJ10, PLCL1, NR3C2, CASR, PRKAA2, IVNS1ABP, PDE1A, ENAM, VAV3, HOXD8, MOB1B, DDAH1, TRIM2, ATP1A1, COBLL1, SEC62, GRAMD1C, UGT8, EGF,
LRP2, SEMA6D, CLCN5, COL4A3, PREPL, TMEM207, RBM47, PPP2R3A, SEPSECS, ACP3, TAPT1, EPCAM, KCNJ16, SUCNR1, CLDN16, COL4A4, VEPH1, ZBTB20, SLC30A9, ACADL, FGF9, ATP6V1A, RNF180, ZNF385B, ERBB4,
CDKL2, CYFIP2, PPP1R21, SULT1C2, GABRA2, AHCYL1, PHYHIPL, KANSL1L, AFTPH, SIM1, KCNJ1, SACM1L, NPNT, TMEM150C, MITF, PTH2R, WDSUB1, ZMYND12, KNG1, SLC38A11, PCYOX1, ANK2, DHFR2, LURAP1, AMIGO1,
FNBP1L, TRPM3, AKR7L, DNM3, NDUFS1, LGR4, GRB14, CGNL1, MGAT4A, PRDM16, SOX6, DNAH7, ILDR1, NPM1P25, SCN2A, BSND, CTDSPL, SLC4A4, UPP2, GIPC2, FNIP2, CYP4V2, MST1L, SYPL2, ACADM,
IRX2, HIBCH, RNF150, SCP2, AK4, SLC16A12, CADPS2, FTOP1, IGSF11, PIK3C2G, CTBS, NAP1L5, CTSO, GMNC, TRAM1L1, FRMD3, CHL1, PARD3B, PFKFB2, EMCN, MME, MTURN, ARHGEF3, DNAJC19, TMEM213,
SCIN, C1orf210, SNX29, IFT88, BMPR1B, HIPK2, F11, MMAA, EFHD1, NDFIP1, NMNAT3, STAM2, PKHD1, CCDC160, SLC60A1, TBC1D19, AGTR1, CLDN19, KCNMB2, CPEB4, SNHG28, ADGRF3, TSGA10, AIF1L, EIF2S2P2,
LRRC19, RP4-798A17.5, SOSTDC1, PTPN4, VIL1, TMEM72, NPY1R, SLC8A1, CLDN10, MTND1P16, STAP1, RNPC3, LAPTM4A, FMO5, STK32B, MIA2, A1CF, ESRRB, ARL15, RNF212, NOSTRIN, AC098614.2, ATF2, RETREG1, NDNF,
SLCO4C1, LRRC52, ST6GAL1, LNX1, RTN4, SLC25A4, RAB1A, RP11-766F14.2, TFAP2B, RGPD3, CLMN, AXDND1, MUC15, LRRK2, SGK2, SLC16A4, GRM1, RP11-52I18.1, MCEE, MTARC2, PANK1, DBT, TBC1D1, DIRAS3, RUFY3,
STXBP3, POU3F3, MTMR10, EMX1, EPB41L5, EHHADH, DAB2, RPL7P14, SULT1C3, KLHL3, TRAK2, CFI, CFAP57, SCTR, PLCZ1, TNS1, MTFR1L, SPATA13, IQGAP2, LEPROT, RP11-296O14.2, SLC12A1, LAMTOR3, SNX4, MFF,
LMBRD1, CC2D2A, MPC1, ENPEP, ANK3, RAC1P2, LZTFL1, RP11-512F24.1, PECR, KIAA0232, A4GNT, AMY2B, DEPTOR, RCOR3, FMO4, FMO6P, PRLR, TLR5, AC132008.1, LEKR1, HGD, STON1, KL, TMEM52B, HADHB,
PNPT1P1, ETFDH, FAM133DP, CIR1P2, IDH2, ADRA2B, NNT, ALDH9A1, OR2T35, BBS12, MAN1A1, WDR72, RAB6C, RP11-545A16.3, NELL1, ERO1B, CDC42P6, TAFA1, KIDINS220, USP53, NDUFAF4P3, RP11-430L17.1, HOXD3, SEMA3G, ATP6V0A4,
GMCL1P2, AC006994.3, ADH6, RP11-629F19.1, CCDC148, CCDC198, AFF1, GABRB2, RPS3AP12, HMGB3P14, NSRP1P1, GBA3, SLC25A12, NEBL, HNRNPDLP2, SLC5A8, RGL1, MPC2, MAF, ABCG8, THSD7A, MOCS2, ACSS1, BCAS2P2, ELOCP21

Transcription factor: ESRRG (estrogen related receptor gamma)
